Module: CD1 and other DC receptors (M50)
Species: Homo sapiens
Database: Blood transcription modules (Li and others, 2014)

Genes (10):
CD1C, IL1R1, CD1E, IL1R2, CSF1R, CD9, CD1A, CSF2RA, CD1B, ANPEP
